Organism: Homo sapiens
Source: Enrichr library Rummagene signatures
Set type: gene sets mined from supplementary tables of open-access papers
Resource: https://rummagene.com/

Labelled up (40):
ACTR10 AMPD3 BIK CCDC134 CELSR3 CERS2 CHGA CHP2 CNIH4 DYRK1B EHMT1 ELAVL3 ENSA EXTL3 FAM3C KIDINS220 KIF1A KRT14 KRT5 KRT6A KRT6B KRT6C LAMA5 LAMC2 LHPP
LIPE MEF2D MTERF3 MYO1E PLA2G4C PLAGL2 PLEKHM2 PMEPA1 PXN RABGAP1 TMEM183A TMEM183BP TPM4 UBE2G1 UGT8

Set: PMC9712660-41598 2022 24985 MOESM1 ESM.xlsx-A549 Top 5-38 Common Elements In Esomep UP And Pirfenidone DN
Study: PMC9712660
